Organism: Homo sapiens
Source: miEAA, miRTarBase mature

microRNAs (93):
hsa-let-7a-5p hsa-miR-106a-5p hsa-miR-106b-5p hsa-miR-1237-5p hsa-miR-130a-3p hsa-miR-130b-3p hsa-miR-142-3p hsa-miR-148a-3p hsa-miR-148b-3p hsa-miR-152-3p hsa-miR-15a-5p hsa-miR-15b-5p hsa-miR-16-5p hsa-miR-17-5p hsa-miR-195-5p hsa-miR-20a-5p hsa-miR-20b-5p hsa-miR-214-3p hsa-miR-28-5p hsa-miR-301a-3p hsa-miR-301b-3p hsa-miR-302a-3p hsa-miR-302b-3p hsa-miR-302c-3p hsa-miR-302d-3p
hsa-miR-302e hsa-miR-32-5p hsa-miR-3529-3p hsa-miR-3609 hsa-miR-3619-5p hsa-miR-3666 hsa-miR-370-5p hsa-miR-372-3p hsa-miR-373-3p hsa-miR-3939 hsa-miR-424-5p hsa-miR-4295 hsa-miR-4488 hsa-miR-454-3p hsa-miR-4696 hsa-miR-4697-5p hsa-miR-4731-3p hsa-miR-4796-3p hsa-miR-4801 hsa-miR-486-3p hsa-miR-497-5p hsa-miR-519d-3p hsa-miR-520a-3p hsa-miR-520b-3p hsa-miR-520c-3p
hsa-miR-520d-3p hsa-miR-520e-3p hsa-miR-520f-3p hsa-miR-526b-3p hsa-miR-548a-5p hsa-miR-548ab hsa-miR-548ad-5p hsa-miR-548ae-5p hsa-miR-548ah-5p hsa-miR-548ak hsa-miR-548am-5p hsa-miR-548ap-5p hsa-miR-548aq-5p hsa-miR-548ar-5p hsa-miR-548as-5p hsa-miR-548au-5p hsa-miR-548ay-5p hsa-miR-548b-5p hsa-miR-548bb-5p hsa-miR-548c-5p hsa-miR-548d-5p hsa-miR-548h-5p hsa-miR-548i hsa-miR-548j-5p hsa-miR-548o-5p
hsa-miR-548w hsa-miR-548y hsa-miR-559 hsa-miR-616-3p hsa-miR-6165 hsa-miR-636 hsa-miR-668-3p hsa-miR-6776-3p hsa-miR-6838-5p hsa-miR-6846-5p hsa-miR-6848-5p hsa-miR-6858-3p hsa-miR-761 hsa-miR-8485 hsa-miR-873-5p hsa-miR-92a-3p hsa-miR-92b-3p hsa-miR-93-5p

microRNA set: SIK1
